# Hepatorenal syndrome

Organism: Homo sapiens
Source: Enrichr library Rare Diseases GeneRIF ARCHS4 Predictions
Set type: genes associated with a disease
Resource: https://www.ncbi.nlm.nih.gov/gene/about-generif

Genes (200):
MVP, REG4, DHRS11, GPT, CRYL1, CCL25, G6PC1, FAM3D, LGALS2, GJB1, HSD17B11, REG3A, SLC28A1, SLC5A9, CYP4F12, NHERF4, APOA4, SECTM1, APOL1, NAT2, PEPD, HNMT, CCDC68, SLC36A1, UNC5CL,
CDX2, PCK1, MOGAT2, SLC46A3, GUCA2A, VIL1, SELENOP, BAIAP2L2, ITLN2, C1orf115, CES2, TST, C17orf78, FCGRT, HNF4A, CDC42EP5, TMIGD1, TMEM37, SLC13A2, PLB1, SLC17A4, MUC13, SLC5A1, CPO, PRR15L,
CDHR5, USH1C, RP11-400G3.5, MAOA, SLC10A2, AKR7A3, SI, KRT20, MISP, TMEM176A, SLC39A5, MUC3A, CDHR2, HKDC1, SLC6A19, HNF4G, SLC7A7, HSD11B2, SULT1A2, MALRD1, AADAC, MGAT4B, LGALS4, TMBIM1, PTPRH,
SQOR, OLFM4, GBA3, CFB, APOBEC1, DPEP1, APOC4-APOC2, C1QA, CDH17, SLCO2B1, PRAP1, CYP27A1, DMBT1, VILL, ALDOB, TMEM82, PAH, GPA33, CHP2, CASP5, A1CF, CLDN23, VNN1, C2, C1QC,
SEC16B, TMEM45B, TRIM15, ENTPD8, ACSL5, MYO1D, PLCB3, KHK, MEP1A, HHLA2, DEFA6, NR1I2, SLC5A12, ANPEP, TDP2, BCL3, FABP6, PBLD, DPP4, NAALADL1, PHGR1, FUT3, CDX1, MUC17, ZG16,
UGT2B7, CLDN7, AMN, SLC51B, EPCAM, ADH1C, TMEM253, CTSZ, ADH6, TM4SF20, SERPINA1, MALL, SLC23A1, GMDS, GUCY2C, IL13RA1, CAPN5, HEXB, OTC, C11orf86, PPP1R14D, APOC3, ACOX1, CIDEB, SEPHS2,
ACE2, FABP2, UGT2A3, CYP2J2, EPS8L3, PLS1, AKR1C3, DGAT1, GLYCTK, CYP2C18, SDCBP2, PLA2G2A, GK, FCGBP, MTTP, IL22RA1, ADAMDEC1, SUCLG2, NR1H4, MYO1A, MTMR11, AOC1, CREB3L3, ENTPD5, ISX,
XPNPEP2, CYP4F2, BTNL3, MGAM, FAM3B, MEP1B, CCL15-CCL14, SLC26A3, RBP2, PLA2G12B, CLRN3, ENPEP, SLC7A9, GRN, PCK2, BTNL8, CLCA1, TMEM54, TSPAN8, DEFA5, GUCA2B, SLC15A1, GNA11, SEMA4G, ST14
